# GWAS

Organism: Homo sapiens
Source: Enrichr library Data Acquisition Method Most Popular Genes
Set type: genes that appear most often in gene set libraries or data types
Resource: http://amp.pharm.mssm.edu/Enrichr

Genes (100):
- ATXN1 (ataxin 1)
- LRP1B (LDL receptor related protein 1B)
- CASC15 (cancer susceptibility 15)
- SLC24A3 (solute carrier family 24 member 3)
- NTM (neurotrimin)
- NEGR1 (neuronal growth regulator 1)
- GLIS3 (GLIS family zinc finger 3)
- ANKS1B (ankyrin repeat and sterile alpha motif domain containing 1B)
- KIRREL3 (kirre like nephrin family adhesion molecule 3)
- MARCHF1 (membrane associated ring-CH-type finger 1)
- NRXN1 (neurexin 1)
- GCKR (glucokinase regulator)
- DCC (DCC netrin 1 receptor)
- PCDH15 (protocadherin related 15)
- ZNF492 (zinc finger protein 492)
- PTPRG (protein tyrosine phosphatase receptor type G)
- SEMA5A (semaphorin 5A)
- DMD (dystrophin)
- PALLD (palladin, cytoskeletal associated protein)
- THSD7B (thrombospondin type 1 domain containing 7B)
- KCNMA1 (potassium calcium-activated channel subfamily M alpha 1)
- DCHS2 (dachsous cadherin-related 2)
- RBMS3 (RNA binding motif single stranded interacting protein 3)
- ANK1 (ankyrin 1)
- CSMD1 (CUB and Sushi multiple domains 1)
- CCSER1 (coiled-coil serine rich protein 1)
- AGBL1 (AGBL carboxypeptidase 1)
- KCNIP4 (potassium voltage-gated channel interacting protein 4)
- RORA (RAR related orphan receptor A)
- ASTN2 (astrotactin 2)
- CNTN4 (contactin 4)
- PRKN (parkin RBR E3 ubiquitin protein ligase)
- PRKG1 (protein kinase cGMP-dependent 1)
- CNTNAP5 (contactin associated protein family member 5)
- PDE4D (phosphodiesterase 4D)
- FMN2 (formin 2)
- ZPR1 (ZPR1 zinc finger)
- SYNE1 (spectrin repeat containing nuclear envelope protein 1)
- MECOM (MDS1 and EVI1 complex locus)
- GPC6 (glypican 6)
- WWOX (WW domain containing oxidoreductase)
- CHN2 (chimerin 2)
- NRG1 (neuregulin 1)
- NRG3 (neuregulin 3)
- CTNNA3 (catenin alpha 3)
- SGCZ (sarcoglycan zeta)
- EGFLAM (EGF like, fibronectin type III and laminin G domains)
- DAB1 (DAB adaptor protein 1)
- ASIC2 (acid sensing ion channel subunit 2)
- FAM13A (family with sequence similarity 13 member A)
- ZMIZ1 (zinc finger MIZ-type containing 1)
- MDGA2 (MAM domain containing glycosylphosphatidylinositol anchor 2)
- CTNND2 (catenin delta 2)
- CTNNA2 (catenin alpha 2)
- GRM7 (glutamate metabotropic receptor 7)
- ROBO2 (roundabout guidance receptor 2)
- MYO16 (myosin XVI)
- TOMM40 (translocase of outer mitochondrial membrane 40)
- CNTN5 (contactin 5)
- HDAC9 (histone deacetylase 9)
- NPAS3 (neuronal PAS domain protein 3)
- MACROD2 (mono-ADP ribosylhydrolase 2)
- PTPRD (protein tyrosine phosphatase receptor type D)
- NKAIN2 (sodium/potassium transporting ATPase interacting 2)
- ZNF385D (zinc finger protein 385D)
- CACNA1C (calcium voltage-gated channel subunit alpha1 C)
- NALF1 (NALCN channel auxiliary factor 1)
- GRIK2 (glutamate ionotropic receptor kainate type subunit 2)
- NRXN3 (neurexin 3)
- HECTD4 (HECT domain E3 ubiquitin protein ligase 4)
- NAALADL2 (N-acetylated alpha-linked acidic dipeptidase like 2)
- DLGAP1 (DLG associated protein 1)
- TRA (T cell receptor alpha locus)
- GPC5 (glypican 5)
- OPCML (opioid binding protein/cell adhesion molecule like)
- MAGI2 (membrane associated guanylate kinase, WW and PDZ domain containing 2)
- LPP (LIM domain containing preferred translocation partner in lipoma)
- SOX5 (SRY-box transcription factor 5)
- FADS1 (fatty acid desaturase 1)
- FTO (FTO alpha-ketoglutarate dependent dioxygenase)
- DPP6 (dipeptidyl peptidase like 6)
- TENM4 (teneurin transmembrane protein 4)
- CPNE4 (copine 4)
- CDH13 (cadherin 13)
- FHIT (fragile histidine triad diadenosine triphosphatase)
- NELL1 (neural EGFL like 1)
- CNTNAP2 (contactin associated protein 2)
- ELMO1 (engulfment and cell motility 1)
- RYR2 (ryanodine receptor 2)
- ERBB4 (erb-b2 receptor tyrosine kinase 4)
- PTPRT (protein tyrosine phosphatase receptor type T)
- GALNTL6 (polypeptide N-acetylgalactosaminyltransferase like 6)
- DPP10 (dipeptidyl peptidase like 10)
- RBFOX1 (RNA binding fox-1 homolog 1)
- ABO (ABO, alpha 1-3-N-acetylgalactosaminyltransferase and alpha 1-3-galactosyltransferase)
- PCDH9 (protocadherin 9)
- HFE (homeostatic iron regulator)
- DLG2 (discs large MAGUK scaffold protein 2)
- ABCA1 (ATP binding cassette subfamily A member 1)
- ALK (ALK receptor tyrosine kinase)
